# ANK1

Organism: Homo sapiens
Source: Harmonizome dataset Pathway Commons Protein-Protein Interactions
Set type: interacting protein
Association: protein-protein associations from low-throughput or high-throughput protein-protein interaction data
Measurement: association by data aggregation

ankyrin 1, erythrocytic. Ankyrins are a family of proteins that link the integral membrane proteins to the underlying spectrin-actin cytoskeleton and play key roles in activities such as cell motility, activation, proliferation, contact and the maintenance of specialized membrane domains. Multiple isoforms of ankyrin with different affinities for various target proteins are expressed in a tissue-specific, developmentally regulated manner. Most ankyrins are typically composed of three structural domains: an amino-terminal domain containing multiple ankyrin repeats; a central region with a highly conserved spectrin binding domain; and a carboxy-terminal regulatory domain which is the least conserved and subject to variation. Ankyrin 1, the prototype of this family, was first discovered in the erythrocytes, but since has also been found in brain and muscles. Mutations in erythrocytic ankyrin 1 have been associated in approximately half of all patients with hereditary spherocytosis. Complex patterns of alternative splicing in the regulatory domain, giving rise to different isoforms of ankyrin 1 have been described. Truncated muscle-specific isoforms of ankyrin 1 resulting from usage of an alternate promoter have also been identified. [provided by RefSeq, Dec 2008] (NCBI Entrez Gene Database, 286)

Genes (23):
BLOC1S6, CD44, CUL3, EPB42, ITPR3, KCTD6, L1CAM, NBPF3, NEDD8, NFASC, OBSCN, RHAG, SLC4A1, SLC4A3, SPTA1, SPTAN1, SPTB, SPTBN1, SUMO1, TGFBR1, TIAM1, TTN, UBC

Link: http://www.ncbi.nlm.nih.gov/gene/286
